microRNA set: Primary bile acid biosynthesis
Species: Mus musculus
Database: miEAA, KEGG mature

microRNAs (12):
mmu-miR-139-5p mmu-miR-142a-3p mmu-miR-143-3p mmu-miR-17-5p mmu-miR-301b-3p mmu-miR-3059-5p mmu-miR-3073a-5p mmu-miR-3471 mmu-miR-3961 mmu-miR-470-5p mmu-miR-5112 mmu-miR-582-3p
